regulation of tissue remodeling
Macaca mulatta, Gene Ontology annotations

Any process that modulates the frequency, rate, or extent of tissue remodeling.

Identifier: GO:0034103
Synonyms: regulation of tissue remodelling
Parent terms: is a regulation of multicellular organismal process
Regulates: regulates tissue remodeling
Child terms with annotated genes: negative regulation of tissue remodeling (16); positive regulation of tissue remodeling (2); regulation of bone remodeling (30); regulation of blood vessel remodeling (4); regulation of connective tissue replacement (3)
Aspect: biological process
Evidence codes: IEA electronic annotation

Genes annotated directly: involved in, IEA (5):
DDR2, CST3, HAND2, THBS4, GPNMB

Further genes annotated to more specific terms (36):
- CARTPT (CART prepropeptide)
- LEP (leptin)
- SIGLEC15 (sialic acid binding Ig like lectin 15)
- DUSP18 (dual specificity phosphatase 18)
- TMEM64 (transmembrane protein 64)
- PDK4 (pyruvate dehydrogenase kinase 4)
- CALCA (calcitonin related polypeptide alpha)
- LEPR (leptin receptor)
- TNFSF11 (TNF superfamily member 11)
- DCSTAMP (dendrocyte expressed seven transmembrane protein)
- TMEM119 (transmembrane protein 119)
- SFRP1 (secreted frizzled related protein 1)
- HRG (histidine rich glycoprotein)
- KISS1 (KiSS-1 metastasis suppressor)
- ROCK1 (Rho associated coiled-coil containing protein kinase 1)
- RUFY4 (RUN and FYVE domain containing 4)
- ABI3BP (ABI family member 3 binding protein)
- BCR (BCR activator of RhoGEF and GTPase)
- GATA4 (GATA binding protein 4)
- KISS1R (KISS1 receptor)
- GREM1 (gremlin 1, DAN family BMP antagonist)
- SYK (spleen associated tyrosine kinase)
- S1PR1 (sphingosine-1-phosphate receptor 1)
- GPR137 (G protein-coupled receptor 137)
- MDK (midkine)
- FLT4 (fms related receptor tyrosine kinase 4)
- DLK1 (delta like non-canonical Notch ligand 1)
- TNFRSF11A (TNF receptor superfamily member 11a)
- DEF8 (differentially expressed in FDCP 8 homolog)
- FCGR3 (Fc gamma receptor III)
- SUCO (SUN domain containing ossification factor)
- MC4R (melanocortin 4 receptor)
- GPR137B (G protein-coupled receptor 137B)
- PLEKHM1 (pleckstrin homology and RUN domain containing M1)
- UBASH3B (ubiquitin associated and SH3 domain containing B)
- INPP5D (inositol polyphosphate-5-phosphatase D)
